Organism: Homo sapiens
Source: GenCC gene-disease validity submissions

Genes (1):
- PKLR: definitive (autosomal recessive, ClinGen) PMID:1896471 PMID:9057665; strong (autosomal recessive, Labcorp Genetics (formerly Invitae)) PMID:15953013 PMID:26832193; definitive (autosomal recessive, Laboratory for Molecular Medicine); supportive (autosomal recessive, Orphanet) PMID:15953013 PMID:16704447; 1 more

Disease: pyruvate kinase deficiency of red cells
Identifier: MONDO:0009950
